# TINGENONE

Organism: Homo sapiens
Source: Probes & Drugs

Targets (4):
- AKR1B1 (aldo-keto reductase family 1 member B): biochemical pActivity 4.89
- CASP1 (caspase 1): biochemical pActivity 7.24
- REP: biochemical pActivity 5.2
- PTPN11 (protein tyrosine phosphatase non-receptor type 11): biochemical pActivity 4.21
